# dol-p-man:man(5)glcnac(2)-pp-dol alpha-1,3-mannosyltransferase activity

Organism: Homo sapiens
Source: Harmonizome dataset GO Molecular Function Annotations 2015
Set type: molecular function

Catalysis of the reaction: an alpha-D-man-(1->2)-alpha-D-Man-(1->2)-alpha-D-Man-(1->3)-(alpha-D-Man-(1->6))-beta-D-Man-(1->4)-beta-D-GlcNAc-(1->4)-D-GlcNAc-diphosphodolichol + dolichyl D-mannosyl phosphate = H(+) + alpha-D-Man-(1->2)-alpha-D-Man-(1->2)-alpha-D-Man-(1->3)-(alpha-D-Man-(1->3)-alpha-D-Man-(1->6))-beta-D-Man-(1->4)-beta-D-GlcNAc-(1->4)-D-GlcNAc-diphosphodolichol + dolichyl phosphate. (Gene Ontology, GO_0052925)

Genes (1):
ALG3

Link: http://amigo.geneontology.org/amigo/term/GO:0052925
